Organism: Danio rerio
Source: Gene Ontology annotations
Aspect: biological process
Evidence codes: IBA biological aspect of ancestor; IDA direct assay; IEA electronic annotation; IGI genetic interaction; IMP mutant phenotype

Genes annotated directly (9):
- crhr1 (corticotropin releasing hormone receptor 1): acts upstream of or within, IMP PMID:39956313
- cryabb (crystallin, alpha B, b): involved in, IBA
- ddx6 (DEAD-box helicase 6): acts upstream of or within, IGI with ZFIN:ZDB-MRPHLNO-161208-1, ZFIN:ZDB-MRPHLNO-161208-2 PMID:27489304
- ddx61 (DEAD (Asp-Glu-Ala-Asp) box helicase 61): acts upstream of or within, IGI with ZFIN:ZDB-MRPHLNO-161208-1, ZFIN:ZDB-MRPHLNO-161208-2 PMID:27489304
- dnaja: involved in, IEA
- hsf1: acts upstream of or within, IDA PMID:17134927
- hspb9l: involved in, IBA
- si:dkey-1k23.3 (si:dkey-1k23.3): involved in, IBA
- trpv1 (transient receptor potential cation channel, subfamily V, member 1): acts upstream of or within, IMP PMID:23516290

Further genes annotated to more specific terms (4):
clpb, hikeshi, hsp90ab1, sumo1

GO term: response to heat
Any process that results in a change in state or activity of a cell or an organism (in terms of movement, secretion, enzyme production, gene expression, etc.) as a result of a heat stimulus, a temperature stimulus above the optimal temperature for that organism.
Identifier: GO:0009408
Parent terms: is a response to stress; is a response to temperature stimulus
Child terms with annotated genes: cellular response to heat (5)
